# protein mislocalized to endosome

Organism: Schizosaccharomyces pombe
Source: PomBase single-locus phenotype annotations

A cell phenotype observed in the vegetative growth phase of the life cycle in which a protein that is not normally found in endosomes is observed there.

Genes whose perturbation gives this phenotype (4):
- apm1 (AP-1 complex subunit mu): apm1delta (deletion, microscopy) PMID:22848669
- chc1 (clathrin heavy chain Chc1): chc1-1 (partial_amino_acid_deletion, Not assayed or wild type, microscopy) PMID:22848669
- vas2 (AP-1 complex subunit sigma): vas2delta (deletion, microscopy) PMID:19624755
- ypt3 (Rab11 family GTPase Ypt3): ypt3-i5 (unknown, Not assayed or wild type, microscopy) PMID:22848669

Identifier: FYPO:0007589
Synonyms: ectopic protein localization to endosome; protein mislocalised to endosome; protein mislocalized to endosome during vegetative growth
Parent terms: is a protein mislocalized to cytoplasm during vegetative growth
